4-hydroxy-3-methylbut-2-en-1-yl diphosphate synthase activity (ferredoxin)
Arabidopsis thaliana, Gene Ontology annotations

Catalysis of the reaction: (E)-4-hydroxy-3-methylbut-2-en-1-yl diphosphate + H2O + 2 oxidized ferredoxin = 2-C-methyl-D-erythritol 2,4-cyclodiphosphate + 2 reduced ferredoxin.

Identifier: GO:0046429
Synonyms: (E)-4-hydroxy-3-methylbut-2-en-1-yl-diphosphate:oxidized ferredoxin oxidoreductase activity
Parent terms: is a oxidoreductase activity, acting on CH or CH2 groups, with an iron-sulfur protein as acceptor
Aspect: molecular function
Evidence codes: IBA biological aspect of ancestor; IDA direct assay; IEA electronic annotation; IMP mutant phenotype

Genes annotated directly (2):
- HDS (4-hydroxy-3-methylbut-2-enyl diphosphate synthase): enables, IDA PMID:15650872; IEA; IBA
- HDR (4-hydroxy-3-methylbut-2-enyl diphosphate reductase): enables, IMP PMID:15659625
